Valproate
Rattus norvegicus, miEAA, SM2miR mature

microRNAs (10):
- rno-miR-221-3p
- rno-miR-128-3p
- rno-miR-24-3p
- rno-let-7c-5p
- rno-let-7b-5p
- rno-miR-136-5p
- rno-miR-30c-5p
- rno-miR-144-3p
- rno-miR-105
- rno-miR-34a-5p
